microRNA set: HIST1H2AI
Species: Homo sapiens
Database: miEAA, miRTarBase mature

microRNAs (28):
hsa-miR-5693, hsa-miR-219a-1-3p, hsa-miR-887-5p, hsa-miR-34a-5p, hsa-miR-3121-5p, hsa-miR-6815-5p, hsa-miR-149-5p, hsa-miR-571, hsa-miR-9-5p, hsa-miR-4766-5p, hsa-miR-450a-1-3p, hsa-miR-5089-5p, hsa-miR-146a-3p, hsa-miR-3913-5p, hsa-miR-6822-3p, hsa-miR-6802-5p, hsa-miR-6728-5p, hsa-miR-659-3p, hsa-miR-218-1-3p, hsa-miR-6865-5p, hsa-miR-8057, hsa-miR-3122, hsa-miR-760, hsa-miR-6513-5p, hsa-miR-1276,
hsa-miR-450b-3p, hsa-miR-135b-3p, hsa-miR-769-3p
